# Pneumocystis jirovecii pneumonia

Organism: Homo sapiens
Source: Human Phenotype Ontology gene annotations

An opportunistic disease caused by invasion of unicellular fungus Pneumocystis jirovecii. Transmission of P. jirovecii cysts takes place through the airborne route, and usually, its presence in lungs is asymptomatic. However, people with impaired immunity, especially those with CD4+ T cell count below 200/microliter, are still at risk of the development of Pneumocystis pneumonia due to P. jirovecii invasion. Symptoms induced by this disease are not specific: progressive dyspnea, non-productive cough, low-grade fever, arterial partial pressure of oxygen below 65 mmHg, and chest radiographs demonstrating bilateral, interstitial shadowing.

Genes with this phenotype in their diseases (10):
- IL21R (interleukin 21 receptor): cryptosporidiosis-chronic cholangitis-liver disease syndrome (OMIM:615207, 1/1)
- IL2RG (interleukin 2 receptor subunit gamma): combined T cell and B cell immunodeficiency (OMIM:312863, 1/1)
- TLR8 (toll like receptor 8): immunodeficiency 98 with autoinflammation, X-linked (OMIM:301078, 1/6)
- ZBTB24 (zinc finger and BTB domain containing 24): immunodeficiency-centromeric instability-facial anomalies syndrome 2 (OMIM:614069, 2/7)
- CARD11 (caspase recruitment domain family member 11): severe combined immunodeficiency due to CARD11 deficiency (OMIM:615206, 2/2)
- IRF4 (interferon regulatory factor 4): immunodeficiency 131 (OMIM:621097, 6/7)
- RAG1 (recombination activating 1): Alpha/Beta T-Cell Lymphopenia with Gamma/Delta T-Cell Expansion, Severe Cytomegalovirus Infection, and Autoimmunity (OMIM:609889, 1/1)
- IKBKG (inhibitor of nuclear factor kappa B kinase regulatory subunit gamma): immunodeficiency 33 (OMIM:300636, 1/1)
- C1QB (complement C1q B chain): C1q Deficiency 2 (OMIM:620321, 1/3)
- CD40LG (CD40 ligand): hyper-IgM syndrome type 1 (OMIM:308230, 4/5)

Genes in whose patients this phenotype was looked for and not seen (2):
- PDCD1 (programmed cell death 1): autoimmune disease with susceptibility to mycobacterium tuberculosis (OMIM:621004, 0/1)
- ZAP70 (zeta chain of T cell receptor associated protein kinase 70): combined immunodeficiency due to ZAP70 deficiency (OMIM:269840, 0/1)

Identifier: HP:0020102
Synonyms: Pneumocystis carinii pneumonia
Parent terms: is a Opportunistic fungal infection
